Paroxysmal nocturnal hemoglobinuria
Homo sapiens, Enrichr library Rare Diseases AutoRIF ARCHS4 Predictions

Set type: genes associated with a disease
Resource: https://amp.pharm.mssm.edu/geneshot/

Genes (200):
ABCA7, ABTB1, ACSL1, ADAM8, ADGRE2, ADGRE5, AKNA, ALOX5, ANXA11, AOAH, AP5B1, APBB1IP, APOBR, AQP9, ARAP1, ARHGAP25, ARHGAP27, ARHGAP30, ARHGAP4, ARHGAP45, ARHGAP9, ARHGEF1, ARPC1B, ARRB2, BCL3,
C5AR1, CASP4, CCDC88B, CCR1, CD4, CD53, CD68, CDC42SE1, CFP, CHST15, CORO1A, CORO7, CSF2RB, CSK, CTDSP1, CTSS, CTSZ, CYBA, CYTH1, CYTH4, DENND1C, DOCK2, DOCK8, DOK3, DPEP2,
EFHD2, EHBP1L1, EHD1, ELF4, ELL, EMILIN2, EVI2B, FCGRT, FERMT3, FGR, FMNL1, FPR1, GBP2, GMIP, GNAI2, GPSM3, GRK2, GRN, HCK, HCLS1, HK3, HLA-A, HLA-B, HLA-C, HLA-E,
ICAM3, IFI30, IFNGR2, IL10RA, IL17RA, IL4R, IL6R, IRF1, IRF5, IRF9, ITGAX, KCNQ1, KLF13, LAPTM5, LCP1, LCP2, LGALS9, LILRA6, LILRB2, LILRB3, LITAF, LRCH4, LRRC25, LSP1, LYN,
MAN2B1, MGAT1, MOB3A, MPEG1, MX2, MYD88, MYO1F, MYO1G, MYO9B, NADK, NBEAL2, NCF1, NCF1B, NCF1C, NCF2, NCF4, NCKAP1L, NFAM1, NFKB2, NINJ1, NLRC5, NOD2, NPL, OGFR, OSCAR,
PARP10, PARVG, PIK3AP1, PIK3CD, PIK3R5, PILRA, PLBD1, PLCB2, PLEKHO2, PPM1M, PPP1R18, PRKCD, PSTPIP1, PTAFR, PTK2B, PTPN6, RAC2, RASAL3, RASSF5, RELB, RELT, RHOG, RIN3, RNF149, RPS6KA1,
SASH3, SBNO2, SECTM1, SELPLG, SH3BP1, SHKBP1, SIGLEC5, SIGLEC9, SIPA1, SIRPB1, SLC15A3, SMAP2, SPI1, SQOR, STAT5A, STAT6, STK40, STX11, STXBP2, SUN2, SYK, TAP1, TBXAS1, TCIRG1, TEP1,
TFEB, TGFB1, THEMIS2, TLR2, TLR8, TMEM127, TNFAIP2, TNFRSF14, TNFRSF1A, TNFRSF1B, TNIP1, TOM1, TPP1, TRIM25, TYK2, TYMP, TYROBP, UNC13D, UNC93B1, VASP, VAV1, VSIR, WAS, WIPF1, ZDHHC18
